Organism: Homo sapiens
Source: Enrichr library HuBMAP ASCT plus B augmented w RNAseq Coexpression
Set type: marker genes of a cell type
Resource: https://hubmapconsortium.github.io/ccf-asct-reporter/

Genes (100):
- ABI2 (abl interactor 2)
- ADAMTSL3 (ADAMTS like 3)
- ADCY2 (adenylate cyclase 2)
- ADGRL3 (adhesion G protein-coupled receptor L3)
- AHI1 (Abelson helper integration site 1)
- ANK2 (ankyrin 2)
- APC (APC regulator of Wnt signaling pathway)
- ARHGAP5 (Rho GTPase activating protein 5)
- ARHGEF12 (Rho guanine nucleotide exchange factor 12)
- ASB3 (ankyrin repeat and SOCS box containing 3)
- ASTN2 (astrotactin 2)
- ATRNL1 (attractin like 1)
- BLOC1S6 (biogenesis of lysosomal organelles complex 1 subunit 6)
- C3orf70 (chromosome 3 open reading frame 70)
- CCDC90B (coiled-coil domain containing 90B)
- CDH8 (cadherin 8)
- CDKL5 (cyclin dependent kinase like 5)
- CDR1 (cerebellar degeneration related 1)
- CFAP54 (cilia and flagella associated protein 54)
- CLASP2 (cytoplasmic linker associated protein 2)
- CLVS2 (clavesin 2)
- CSPG4P12 (chondroitin sulfate proteoglycan 4 pseudogene 12)
- CSRNP3 (cysteine and serine rich nuclear protein 3)
- DCLK1 (doublecortin like kinase 1)
- DOCK7 (dedicator of cytokinesis 7)
- DST (dystonin)
- ERC2 (ELKS/RAB6-interacting/CAST family member 2)
- FAT3 (FAT atypical cadherin 3)
- FBXL2 (F-box and leucine rich repeat protein 2)
- FER (FER tyrosine kinase)
- FGF13 (fibroblast growth factor 13)
- FRK (fyn related Src family tyrosine kinase)
- FRRS1L (ferric chelate reductase 1 like)
- FSIP2 (fibrous sheath interacting protein 2)
- FTO (FTO alpha-ketoglutarate dependent dioxygenase)
- GPR137C (G protein-coupled receptor 137C)
- GRIA1 (glutamate ionotropic receptor AMPA type subunit 1)
- GRIA4 (glutamate ionotropic receptor AMPA type subunit 4)
- GRIN2B (glutamate ionotropic receptor NMDA type subunit 2B)
- GUCY1A2 (guanylate cyclase 1 soluble subunit alpha 2)
- INTU (inturned planar cell polarity protein)
- ITSN1 (intersectin 1)
- KCNT2 (potassium sodium-activated channel subfamily T member 2)
- KIAA1328 (KIAA1328)
- KIF1B (kinesin family member 1B)
- KPNA5 (karyopherin subunit alpha 5)
- LRFN5 (leucine rich repeat and fibronectin type III domain containing 5)
- LRRC49 (leucine rich repeat containing 49)
- LRRTM2 (leucine rich repeat transmembrane neuronal 2)
- LRRTM4 (leucine rich repeat transmembrane neuronal 4)
- LSAMP (limbic system associated membrane protein)
- MAB21L3 (mab-21 like 3)
- MAGI2 (membrane associated guanylate kinase, WW and PDZ domain containing 2)
- MAP1B (microtubule associated protein 1B)
- MGAT4C (MGAT4 family member C)
- MIPOL1 (mirror-image polydactyly 1)
- MORC4 (MORC family CW-type zinc finger 4)
- MYO9A (myosin IXA)
- NAV3 (neuron navigator 3)
- NCKAP1 (NCK associated protein 1)
- NEDD4 (NEDD4 E3 ubiquitin protein ligase)
- NEGR1 (neuronal growth regulator 1)
- NFASC (neurofascin)
- NOVA1 (NOVA alternative splicing regulator 1)
- NRXN1 (neurexin 1)
- NRXN3 (neurexin 3)
- NTRK3 (neurotrophic receptor tyrosine kinase 3)
- OPHN1 (oligophrenin 1)
- ORC4 (origin recognition complex subunit 4)
- PCDHA10 (protocadherin alpha 10)
- PCDHA4 (protocadherin alpha 4)
- PCLO (piccolo presynaptic cytomatrix protein)
- PEAK1 (pseudopodium enriched atypical kinase 1)
- PGAP1 (post-GPI attachment to proteins inositol deacylase 1)
- PGM5P2 (phosphoglucomutase 5 pseudogene 2)
- PLEKHA5 (pleckstrin homology domain containing A5)
- RIMS2 (regulating synaptic membrane exocytosis 2)
- ROBO2 (roundabout guidance receptor 2)
- RPAP2 (RNA polymerase II associated protein 2)
- RUFY2 (RUN and FYVE domain containing 2)
- RUNX1T1 (RUNX1 partner transcriptional co-repressor 1)
- SCHIP1 (schwannomin interacting protein 1)
- SCN3B (sodium voltage-gated channel beta subunit 3)
- SHISA9 (shisa family member 9)
- SYT16 (synaptotagmin 16)
- TAC1 (tachykinin precursor 1)
- TAOK1 (TAO kinase 1)
- TBC1D8B (TBC1 domain family member 8B)
- TMEM132B (transmembrane protein 132B)
- TMEM45A (transmembrane protein 45A)
- TRPM3 (transient receptor potential cation channel subfamily M member 3)
- TTLL7 (tubulin tyrosine ligase like 7)
- UGGT2 (UDP-glucose glycoprotein glucosyltransferase 2)
- WDPCP (WD repeat containing planar cell polarity effector)
- WNK3 (WNK lysine deficient protein kinase 3)
- XKR4 (XK related 4)
- ZBTB8A (zinc finger and BTB domain containing 8A)
- ZC3H14 (zinc finger CCCH-type containing 14)
- ZNF462 (zinc finger protein 462)
- ZNF483 (zinc finger protein 483)

Gene list: Inh L1-2 Sst Clic6 (id:279)
